LINC01634
Homo sapiens, Enrichr library lncHUB lncRNA Co-Expression

Set type: genes whose expression correlates most with the named gene across public RNA-seq samples
Resource: https://amp.pharm.mssm.edu/lnchub/

Genes (100):
- ABRA (actin binding Rho activating protein)
- ACTA1 (actin alpha 1, skeletal muscle)
- ACTN2 (actinin alpha 2)
- ACTN3 (actinin alpha 3)
- AGBL1 (AGBL carboxypeptidase 1)
- AMPD1 (adenosine monophosphate deaminase 1)
- ANKRD23 (ankyrin repeat domain 23)
- ANKRD39 (ankyrin repeat domain 39)
- APOBEC2 (apolipoprotein B mRNA editing enzyme catalytic subunit 2)
- ART1 (ADP-ribosyltransferase 1)
- ASB12 (ankyrin repeat and SOCS box containing 12)
- ASB15 (ankyrin repeat and SOCS box containing 15)
- ATP1B4 (ATPase Na+/K+ transporting family member beta 4)
- ATP2A1 (ATPase sarcoplasmic/endoplasmic reticulum Ca2+ transporting 1)
- C10orf71 (chromosome 10 open reading frame 71)
- C4orf54 (chromosome 4 open reading frame 54)
- CA3 (carbonic anhydrase 3)
- CACNA1S (calcium voltage-gated channel subunit alpha1 S)
- CACNG1 (calcium voltage-gated channel auxiliary subunit gamma 1)
- CASQ1 (calsequestrin 1)
- CAVIN4 (caveolae associated protein 4)
- CKM (creatine kinase, M-type)
- CLCN1 (chloride voltage-gated channel 1)
- CMYA5 (cardiomyopathy associated 5)
- COX6A2 (cytochrome c oxidase subunit 6A2)
- CSRP3 (cysteine and glycine rich protein 3)
- DHRS7C (dehydrogenase/reductase 7C)
- DUSP13B (dual specificity phosphatase 13B)
- DUSP29 (dual specificity phosphatase 29)
- FBP2 (fructose-bisphosphatase 2)
- FBXO40 (F-box protein 40)
- FEM1A (fem-1 homolog A)
- FGF6 (fibroblast growth factor 6)
- FITM1 (fat storage inducing transmembrane protein 1)
- FSD2 (fibronectin type III and SPRY domain containing 2)
- KBTBD13 (kelch repeat and BTB domain containing 13)
- KCNA7 (potassium voltage-gated channel subfamily A member 7)
- KLHL31 (kelch like family member 31)
- KLHL33 (kelch like family member 33)
- KLHL34 (kelch like family member 34)
- KLHL38 (kelch like family member 38)
- KLHL40 (kelch like family member 40)
- KLHL41 (kelch like family member 41)
- LDB3 (LIM domain binding 3)
- LMOD2 (leiomodin 2)
- LMOD3 (leiomodin 3)
- LRRC30 (leucine rich repeat containing 30)
- LRRC39 (leucine rich repeat containing 39)
- LSMEM1 (leucine rich single-pass membrane protein 1)
- MB (myoglobin)
- MSS51 (MSS51 mitochondrial translational activator)
- MYADML2 (myeloid associated differentiation marker like 2)
- MYBPC1 (myosin binding protein C1)
- MYF6 (myogenic factor 6)
- MYH13 (myosin heavy chain 13)
- MYH2 (myosin heavy chain 2)
- MYH6 (myosin heavy chain 6)
- MYH7 (myosin heavy chain 7)
- MYL1 (myosin light chain 1)
- MYL2 (myosin light chain 2)
- MYL3 (myosin light chain 3)
- MYLK2 (myosin light chain kinase 2)
- MYO18B (myosin XVIIIB)
- MYOM1 (myomesin 1)
- MYOM2 (myomesin 2)
- MYOT (myotilin)
- MYOZ1 (myozenin 1)
- MYOZ2 (myozenin 2)
- MYOZ3 (myozenin 3)
- MYPN (myopalladin)
- NEB (nebulin)
- NRAP (nebulin related anchoring protein)
- PGAM2 (phosphoglycerate mutase 2)
- PPP1R27 (protein phosphatase 1 regulatory subunit 27)
- PPP1R3A (protein phosphatase 1 regulatory subunit 3A)
- PRKAG3 (protein kinase AMP-activated non-catalytic subunit gamma 3)
- RPL3L (ribosomal protein L3 like)
- SCN4A (sodium voltage-gated channel alpha subunit 4)
- SLN (sarcolipin)
- SMCO1 (single-pass membrane protein with coiled-coil domains 1)
- SMPX (small muscle protein X-linked)
- SMTNL1 (smoothelin like 1)
- SMYD1 (SET and MYND domain containing 1)
- SRL (sarcalumenin)
- STRIT1 (small transmembrane regulator of ion transport 1)
- SYPL2 (synaptophysin like 2)
- TCAP (titin-cap)
- TMEM182 (transmembrane protein 182)
- TMOD4 (tropomodulin 4)
- TNNC1 (troponin C1, slow skeletal and cardiac type)
- TNNC2 (troponin C2, fast skeletal type)
- TNNI2 (troponin I2, fast skeletal type)
- TRDN (triadin)
- TTN (titin)
- TXLNB (taxilin beta)
- UCP3 (uncoupling protein 3)
- UNC45B (unc-45 myosin chaperone B)
- XIRP1 (xin actin binding repeat containing 1)
- XIRP2 (xin actin binding repeat containing 2)
- YIPF7 (Yip1 domain family member 7)
